Organism: Mus musculus
Source: Gene Ontology annotations
Aspect: molecular function
Evidence codes: IBA biological aspect of ancestor; IEA electronic annotation; ISO sequence orthology; ISS sequence or structural similarity

Genes annotated directly (2):
- Got1 (glutamic-oxaloacetic transaminase 1, soluble): enables, IEA; ISS; ISO
- Cisd1 (CDGSH iron sulfur domain 1): enables, IEA; ISS; IBA; ISO

GO term: L-cysteine:2-oxoglutarate transaminase activity
Catalysis of the reaction: L-cysteine + 2-oxoglutarate = 2-oxo-3-sulfanylpropanoate + L-glutamate.
Identifier: GO:0047801
Synonyms: cysteine transaminase activity; L-cysteine:2-oxoglutarate aminotransferase activity
Parent terms: is a amino acid transaminase activity
